Organism: Mus musculus
Source: Mouse Genome Informatics, Mammalian Phenotype annotations of single-gene genotypes

Genes whose perturbation gives this phenotype (10):
- Apoe (apolipoprotein E): Apoe<tm1Bres>/Apoe<tm1Bres> PMID:1423598; Apoe<tm1Unc>/Apoe<tm1Unc> PMID:16051453; Apoe<tm2(APOE*3)Mae>/Apoe<tm2(APOE*3)Mae> PMID:9218423; 7 more
- Hps1 (HPS1, biogenesis of lysosomal organelles complex 3 subunit 1): Hps1<ep>/Hps1<ep> PMID:2369371
- Klf15 (Kruppel-like transcription factor 15): Klf15<tm1Jain>/Klf15<tm1Jain> PMID:23999430
- Ldlr (low density lipoprotein receptor): Ldlr<Hlb301>/Ldlr<Hlb301>; Ldlr<Hlb301>/Ldlr<+>; Ldlr<tm1Her>/Ldlr<tm1Her> PMID:24935961; 2 more
- Pon1 (paraoxonase 1): Pon1<tm1Lus>/Pon1<tm1Lus> PMID:9685159
- Pon2 (paraoxonase 2): Pon2<Gt(XE661)Byg>/Pon2<Gt(XE661)Byg> PMID:16891303
- Pon3 (paraoxonase 3): Pon3<tm1Dmsh>/Pon3<tm1Dmsh> PMID:25477283
- Rora (RAR-related orphan receptor alpha): Rora<sg>/Rora<sg> PMID:9851961
- Scarb1 (scavenger receptor class B, member 1): Scarb1<tm1Thh>/Scarb1<tm1Thh> PMID:16964311; Scarb1<tm1.1Thh>/Scarb1<tm1.1Thh> PMID:16964311
- Tnfsf4 (tumor necrosis factor (ligand) superfamily, member 4): Tnfsf4<Ath1-C57BL/6J>/? PMID:3473481

Phenotype: increased susceptibility to atherosclerosis
more likely than normal to develop thickening and loss of elasticity of arterial walls, involving lipid deposition and thickening of intimal layers within arteries
Identifier: MP:0005339
Synonyms: decreased resistance to atherosclerosis
Parent terms: is a atherosclerotic lesions; is a abnormal susceptibility to atherosclerosis
